thyrotropin-releasing hormone receptor binding
Mus musculus, Gene Ontology annotations

Binding to a receptor for thyrotropin-releasing hormone, a tripeptide hormone that is produced by the hypothalamus and stimulates the release of thyroid-stimulating hormone (TSH) and prolactin by the anterior pituitary.

Identifier: GO:0031531
Synonyms: thyrotropin releasing hormone receptor binding
Parent terms: is a G protein-coupled receptor binding; is a peptide hormone receptor binding
Aspect: molecular function
Evidence codes: IBA biological aspect of ancestor; IEA electronic annotation; ISO sequence orthology; ISS sequence or structural similarity

Genes annotated directly (3):
- Psmc5 (protease (prosome, macropain) 26S subunit, ATPase 5): enables, ISS; IEA; ISO
- Gphb5 (glycoprotein hormone beta 5): enables, IEA; ISO
- Gpha2 (glycoprotein hormone alpha 2): enables, IBA; IEA; ISO
